# Yipf6

Organism: Mus musculus
Source: miEAA, miRTarBase mature

microRNAs (6):
- mmu-miR-15a-5p
- mmu-miR-17-5p
- mmu-miR-223-3p
- mmu-miR-329-3p
- mmu-miR-362-3p
- mmu-miR-425-5p
